Relations of Homo sapiens NFRKB in MSigDB transcription factor motif sets, through Pathway Commons

NFRKB has its expression controlled by FOXF2; FOXL1; GATA1; JUN; MEIS1; POU6F1; RUNX1; ZIC3.